# negative regulation of ferroptosis

Organism: Homo sapiens
Source: Gene Ontology annotations
Aspect: biological process
Evidence codes: IBA biological aspect of ancestor; IDA direct assay; IEA electronic annotation; IMP mutant phenotype; ISS sequence or structural similarity

Any process that stops, prevents, or reduces the frequency, rate or extent of ferroptosis.

Genes annotated directly (22):
- PRKAA1 (protein kinase AMP-activated catalytic subunit alpha 1): involved in, IDA PMID:40233740
- EGLN3 (egl-9 family hypoxia inducible factor 3): involved in, IDA PMID:40281343
- KAT2B (lysine acetyltransferase 2B): involved in, IMP PMID:39881208
- ALDH7A1 (aldehyde dehydrogenase 7 family member A1): involved in, IDA PMID:40233740
- GPX4 (glutathione peroxidase 4): involved in, IDA PMID:40281343; IEA
- SC5D (sterol-C5-desaturase): involved in, IMP PMID:38297129; IMP PMID:38297130
- SLC7A11 (solute carrier family 7 member 11): involved in, IDA PMID:35245456; IDA PMID:40246981; IDA PMID:40280132
- AIFM2 (AIF family member 2, ferroptosis suppressor): involved in, IMP PMID:31634899; IMP PMID:31634900; IDA PMID:35922516; IDA PMID:36788244; 4 more
- FTH1 (ferritin heavy chain 1): involved in, IMP PMID:26403645
- NQO1 (NAD(P)H quinone dehydrogenase 1): involved in, IMP PMID:26403645
- HMOX1 (heme oxygenase 1): involved in, IMP PMID:26403645
- NFE2L2 (NFE2 like bZIP transcription factor 2): involved in, IMP PMID:26403645
- GSTP1 (glutathione S-transferase pi 1): involved in, IDA PMID:38016474
- SQSTM1 (sequestosome 1): involved in, IMP PMID:26403645
- FOXA2 (forkhead box A2): involved in, IDA PMID:37875418
- ACLY (ATP citrate lyase): involved in, IMP PMID:39881208
- CAMK2A (calcium/calmodulin dependent protein kinase II alpha): acts upstream of, IDA PMID:40281343
- ADGRG1 (adhesion G protein-coupled receptor G1): involved in, ISS; IEA
- Homo sapiens (human) novel transcript, sense intronic to HMGA2: involved in, IMP PMID:39307047
- PSAT1 (phosphoserine aminotransferase 1): acts upstream of, IDA PMID:40281343
- USP18 (ubiquitin specific peptidase 18): involved in, IDA PMID:30404837
- SLC25A1 (solute carrier family 25 member 1): involved in, IMP PMID:39881208

Identifier: GO:0110076
Parent terms: is a negative regulation of programmed cell death; is a regulation of ferroptosis
Regulates: negatively regulates ferroptosis
